# Extra-Adrenal Paraganglioma

Organism: Homo sapiens
Source: Harmonizome dataset DisGeNET Gene-Disease Associations
Set type: disease
Association: gene-disease associations curated from genetic association studies
Measurement: genetic association by data aggregation from genome-wide association and other genetic association studies

Genes (12):
CDKN2A, EGLN1, RET, SARDH, SDHA, SDHAF2, SDHB, SDHC, SDHD, SDS, SORD, SST

Link: https://www.disgenet.org/browser/0/1/0/C0030422
